TOR signaling
Drosophila melanogaster, Gene Ontology annotations

The series of molecular signals mediated by TOR (Target of rapamycin) proteins, members of the phosphoinositide (PI) 3-kinase related kinase (PIKK) family that act as serine/threonine kinases in response to nutrient availability or growth factors.

Identifier: GO:0031929
Synonyms: target of rapamycin signaling pathway; target of rapamycin signalling pathway; TOR signal transduction; TOR signaling pathway; TOR signalling pathway
Parent terms: is a intracellular signal transduction
Child terms with annotated genes: TORC1 signaling (14); TORC2 signaling (5)
Aspect: biological process
Evidence codes: IBA biological aspect of ancestor; IEA electronic annotation

Genes annotated directly (4):
- CG9578 (uncharacterized protein): involved in, IBA
- Tap42 (Two A-associated protein of 42kDa): involved in, IBA
- Lst8 (Lst8): involved in, IEA; IBA
- nonC (no-on-and-no-off transient C): involved in, IBA

Genes annotated directly: involved in, IEA (4):
mTor, Mipp2, rictor, raptor

Further genes annotated to more specific terms (13):
JIL-1, Lamtor1, Lamtor2, Lamtor3, Lamtor4, Lamtor5, REPTOR, REPTOR-BP, S6k, S6kII, S6KL, Sap47, Sin1
